Organism: Mus musculus
Source: miEAA, miRTarBase mature

microRNAs (3):
mmu-miR-1969 mmu-miR-486a-5p mmu-miR-486b-5p

microRNA set: Fam129c
